Disease: immunodeficiency 59
Species: Homo sapiens
Database: Rat Genome Database disease ontology annotations
Description: A B cell and dendritic cell deficiency characterized by granulocytopenia, B-cell and dentritic cell deficiency, recurrent septic infections of the respiratory tract, skin, and mucous membranes, and stress-induced hypoglycemia that has material basis in homozygous or compound heterozygous mutation in the HYOU1 gene on chromosome 11q23.3.
Identifier: DOID:0111974
Synonyms: granulocytopenia with immunoglobin abnormality; granulocytopenia with immunoglobulin abnormality; HYOU1-RELATED CONDITION; IMD59; immunodeficiency 59 and hypoglycemia
Parent terms: is a autosomal recessive disease; is a B cell and dendritic cell deficiency; is a agranulocytosis; is a agammaglobulinemia
Evidence codes: IAGP association of genotype and phenotype

Genes annotated directly (1):
- HYOU1 (hypoxia up-regulated 1): IAGP from ClinVar; IAGP from OMIM; IAGP from ClinVar PMID:17576681; 2 more
